# nephrotic syndrome type 4

Organism: Mus musculus
Source: Alliance of Genome Resources disease annotations
Evidence codes: IEA electronic annotation

A familial nephrotic syndrome that has material basis in heterozygous mutation in the WT1 gene on chromosome 11p13.

Associated genes (1):
- Wt1 (WT1 transcription factor): implicated via orthology, IEA based on WT1 (Hsa)

Identifier: DOID:0080383
Synonyms: NPHS4
Parent terms: is a autosomal dominant disease; is a familial nephrotic syndrome
